Organism: Drosophila melanogaster
Source: Alliance of Genome Resources disease annotations
Evidence codes: IEA electronic annotation

Associated genes (4):
- Polr1D (RNA polymerase I and III subunit D): implicated via orthology, IEA based on polr1d (Dre)
- Polr1C (RNA polymerase I and III subunit C): implicated via orthology, IEA based on polr1c (Dre)
- CG4849 (uncharacterized protein): implicated via orthology, IEA based on eftud2 (Dre)
- Polr1B (RNA polymerase I subunit B): implicated via orthology, IEA based on polr1b (Dre)

Disease: Treacher Collins syndrome
A syndrome that is characterized by bilateral and symmetric downslanting palpebral fissures, malar hypoplasia, micrognathia, and external ear abnormalities.
Identifier: DOID:2908
Synonyms: Franceschetti syndrome; Mandibulofacial Dysostosis (MFD1); MFD1; TCS
Parent terms: is a autosomal dominant disease; is a syndrome; is a Mandibulofacial Dysostosis
Child terms with annotated genes: Treacher Collins syndrome 2 (2); Treacher Collins syndrome 3 (1); Treacher Collins syndrome 4 (1)
